ZBTB8B (Homo sapiens): relations recorded in curated interaction databases

ZBTB8B interacts with AP1M1 (HPRD) [PMID 16189514]; AP2M1 (HPRD) [PMID 16189514]; BCAS2 (BioGRID) [PMID 33961781]; CCDC33 (HPRD) [PMID 16189514]; CDC7 (IntAct/BioGRID) [PMID 32296183]; CEP70 (HPRD) [PMID 16189514]; CPSF6 (BioGRID) [PMID 22939629]; DVL2 (HPRD) [PMID 16189514]; FXR2 (HPRD) [PMID 16189514]; ILF2 (BioGRID) [PMID 22939629]; KAT7 (HPRD) [PMID 16189514]; KIF5B (BioGRID) [PMID 22939629]; LMO1 (IntAct/BioGRID) [PMID 32296183]; LMO3 (IntAct/BioGRID/HPRD) [PMID 16189514, 32296183]; LNX1 (HPRD) [PMID 16189514]; LSM7 (BioGRID) [PMID 22939629]; MATCAP1 (IntAct/BioGRID) [PMID 32296183]; MCM10 (HPRD) [PMID 16189514]; MORF4L1 (IntAct/BioGRID) [PMID 32296183]; NTAQ1 (IntAct/BioGRID) [PMID 32296183]; PAXIP1 (HPRD) [PMID 16189514]; PPIP5K1 (BioGRID) [PMID 22939629]; PPIP5K2 (BioGRID) [PMID 22939629]; SGTA (IntAct/BioGRID) [PMID 32296183]; SMURF1 (HPRD) [PMID 15761153].
ZBTB8B interacts with SPATC1L (IntAct/BioGRID) [PMID 32296183]; TRIM41 (HPRD) [PMID 16189514]; UBQLN1 (IntAct/BioGRID) [PMID 32296183]; ZBTB48 (HPRD) [PMID 16189514]; ZNF250 (HPRD) [PMID 16189514]; ZNF276 (HPRD) [PMID 16189514]; ZNF408 (HPRD) [PMID 16189514].